microRNA set: mmu00040 Pentose and glucuronate interconversions
Species: Mus musculus
Database: miEAA, miRWalk Pathways mature

microRNAs (1):
mmu-miR-340-5p
